Organism: Homo sapiens
Source: Enrichr library lncHUB lncRNA Co-Expression
Set type: genes whose expression correlates most with the named gene across public RNA-seq samples
Resource: https://amp.pharm.mssm.edu/lnchub/

Genes (100):
KRTCAP3, SMPDL3B, AGA, SLC22A31, ALDH3B1, CAPN8, CIT, PTPRU, TCIM, PLA2G4A, RASSF7, ZNF710, CD55, TMC5, F11R, ADAM8, MST1R, INAVA, SLC6A14, CEACAM6, CYP4B1, MALL, SH2D3A, CNOT8, RAB25,
KCNK1, TMEM62, HMGB3, PLA2G10, GPRC5A, MSLN, MAL2, TACC2, ADAM28, CAPN9, MUC1, TMEM265, ITGB6, CTSE, TMEM125, PDE4D, C8orf74, SCNN1A, SFTA2, CAPN2, UNC93B1, LIPH, CCNJL, PIP5KL1, DNAH2,
ABCC3, MUC5B, TMEM165, ANXA10, ZDHHC16, ABHD17C, QSOX1, VILL, SH2D4A, SDR16C5, NQO1, RHOBTB2, ZDHHC7, TMPRSS4, C1orf116, SPTSSA, SCGB3A2, PIGA, VAMP8, LPCAT4, LMO7, HOPX, TMEM92, KCNS3, TBX6,
CBR1, PAX7, CTSH, AHCYL2, C19orf33, SLC26A9, RNF145, C16orf89, MUC5AC, KPNA7, STN1, S100A6, VSIG1, CAPN13, SFTPB, SRD5A3, CXCL17, PGC, ELF3, REEP3, S100P, NAPSA, MPZL2, ZDHHC9, SACK1E

Gene list: LINC02122
